Diarrhea
Homo sapiens, Harmonizome dataset DISEASES Curated Gene-Disease Association Evidence Scores 2025

A gastrointestinal system disease described as the condition of having frequent loose or liquid bowel movements. Acute diarrhea is a common cause of death in developing countries and the second most common cause of infant deaths worldwide. The loss of fluids through diarrhea can cause severe dehydration which is one cause of death in diarrhea sufferers. Along with water, sufferers also lose dangerous amounts of important salts, electrolytes, and other nutrients. There are at least four types of diarrhea: secretory diarrhea, osmotic diarrhea, motility-related diarrhea, and inflammatory diarrhea. (Human Disease Ontology, DOID_13250)

Set type: disease
Association: gene-disease associations by integrating evidence from manual literature curation
Measurement: association by literature curation

Genes (2):
- STX3 (syntaxin 3)
- MYO5B (myosin VB)
